Compound: MCL-129
Species: Homo sapiens
Database: Probes & Drugs

Targets (13):
- GRIN1 (glutamate ionotropic receptor NMDA type subunit 1): biochemical pActivity 6.0
- ADRA2A (adrenoceptor alpha 2A): biochemical pActivity 6.0
- ADRA2C (adrenoceptor alpha 2C): biochemical pActivity 6.0
- CRHR1 (corticotropin releasing hormone receptor 1): biochemical pActivity 6.0
- DRD2 (dopamine receptor D2): biochemical pActivity 6.0
- ADRA1A (adrenoceptor alpha 1A): biochemical pActivity 6.2
- CACNA1C (calcium voltage-gated channel subunit alpha1 C): biochemical pActivity 6.0
- MC4R (melanocortin 4 receptor): cellular pActivity 8.0
- SIGMAR1 (sigma receptor chaperone 1): biochemical pActivity 6.58
- SLC1A2 (solute carrier family 1 member 2): biochemical pActivity 6.0
- OPRD1 (opioid receptor delta 1): biochemical pActivity 6.0
- OPRL1 (opioid related nociceptin receptor 1): biochemical pActivity 6.0
- OPRM1 (opioid receptor mu 1): biochemical pActivity 6.0
